Relations of Homo sapiens SLC7A9 in MSigDB transcription factor motif sets, through Pathway Commons

SLC7A9 has its expression controlled by ATP12A; ESRRA; HNF1A; HNF4A; NR2F2; PAX4; PPARA; RXRB; TP53; VSX1.